Organism: Homo sapiens
Source: Harmonizome dataset HMDB Metabolites of Enzymes
Set type: metabolite
Association: protein-metabolite associations by manual literature curation
Measurement: association by literature curation

Genes (108):
- PNLIPRP1 (pancreatic lipase related protein 1)
- PRKD1 (protein kinase D1)
- PLCB4 (phospholipase C beta 4)
- UNC13A (unc-13 homolog A)
- PLEKHM3 (pleckstrin homology domain containing M3)
- CDIPT (CDP-diacylglycerol--inositol 3-phosphatidyltransferase)
- ARHGAP45 (Rho GTPase activating protein 45)
- PRKCE (protein kinase C epsilon)
- SLC27A1 (solute carrier family 27 member 1)
- PLCD3 (phospholipase C delta 3)
- ROCK1 (Rho associated coiled-coil containing protein kinase 1)
- DGAT1 (diacylglycerol O-acyltransferase 1)
- PRKCZ (protein kinase C zeta)
- MYO9B (myosin IXB)
- PLCZ1 (phospholipase C zeta 1)
- UNC13C (unc-13 homolog C)
- PGS1 (phosphatidylglycerophosphate synthase 1)
- SGMS2 (sphingomyelin synthase 2)
- PRKCD (protein kinase C delta)
- PRKD3 (protein kinase D3)
- PLCG2 (phospholipase C gamma 2)
- PRKCQ (protein kinase C theta)
- CEL (carboxyl ester lipase)
- AKAP13 (A-kinase anchoring protein 13)
- PNLIPRP2 (pancreatic lipase related protein 2 (gene/pseudogene))
- DGKK (diacylglycerol kinase kappa)
- PLCD4 (phospholipase C delta 4)
- MOGAT3 (monoacylglycerol O-acyltransferase 3)
- RAPGEF2 (Rap guanine nucleotide exchange factor 2)
- DEF8 (differentially expressed in FDCP 8 homolog)
- ROCK2 (Rho associated coiled-coil containing protein kinase 2)
- PLCH2 (phospholipase C eta 2)
- TRPC7 (transient receptor potential cation channel subfamily C member 7)
- ARHGEF2 (Rho/Rac guanine nucleotide exchange factor 2)
- PLPP2 (phospholipid phosphatase 2)
- KSR2 (kinase suppressor of ras 2)
- PLEKHM1 (pleckstrin homology and RUN domain containing M1)
- LIPG (lipase G, endothelial type)
- CDS1 (CDP-diacylglycerol synthase 1)
- DGAT2L6 (diacylglycerol O-acyltransferase 2 like 6)
- AGK (acylglycerol kinase)
- PLCB3 (phospholipase C beta 3)
- RASGRP4 (RAS guanyl releasing protein 4)
- DAGLA (diacylglycerol lipase alpha)
- PRKCB (protein kinase C beta)
- PRKCA (protein kinase C alpha)
- STAC3 (SH3 and cysteine rich domain 3)
- TNS2 (tensin 2)
- CDC42BPB (CDC42 binding protein kinase beta)
- DGKA (diacylglycerol kinase alpha)
- PRKCI (protein kinase C iota)
- MOGAT1 (monoacylglycerol O-acyltransferase 1)
- AWAT1 (acyl-CoA wax alcohol acyltransferase 1)
- SGMS1 (sphingomyelin synthase 1)
- PLCE1 (phospholipase C epsilon 1)
- PLPP1 (phospholipid phosphatase 1)
- CHPT1 (choline phosphotransferase 1)
- DGKG (diacylglycerol kinase gamma)
- PLCD1 (phospholipase C delta 1)
- DGAT2 (diacylglycerol O-acyltransferase 2)
- DGKB (diacylglycerol kinase beta)
- RASGRP2 (RAS guanyl releasing protein 2)
- ARAF (A-Raf proto-oncogene, serine/threonine kinase)
- LPL (lipoprotein lipase)
- LIPC (lipase C, hepatic type)
- PRKD2 (protein kinase D2)
- RAF1 (Raf-1 proto-oncogene, serine/threonine kinase)
- CDC42BPA (CDC42 binding protein kinase alpha)
- GMIP (GEM interacting protein)
- PITPNM1 (phosphatidylinositol transfer protein membrane associated 1)
- KSR1 (kinase suppressor of ras 1)
- TRPC6 (transient receptor potential cation channel subfamily C member 6)
- VAV3 (vav guanine nucleotide exchange factor 3)
- PNPLA4 (patatin like domain 4, phospholipase and triacylglycerol lipase)
- PNPLA2 (patatin like domain 2, triacylglycerol lipase)
- PCYT1A (phosphate cytidylyltransferase 1A, choline)
- CDS2 (CDP-diacylglycerol synthase 2)
- GAL3ST1 (galactose-3-O-sulfotransferase 1)
- DAGLB (diacylglycerol lipase beta)
- DGKI (diacylglycerol kinase iota)
- PLCB2 (phospholipase C beta 2)
- PRKCG (protein kinase C gamma)
- RASSF1 (Ras association domain family member 1)
- ARHGAP29 (Rho GTPase activating protein 29)
- AWAT2 (acyl-CoA wax alcohol acyltransferase 2)
- UNC13B (unc-13 homolog B)
- VAV2 (vav guanine nucleotide exchange factor 2)
- PRKCH (protein kinase C eta)
- CDC42BPG (CDC42 binding protein kinase gamma)
- RASGRP1 (RAS guanyl releasing protein 1)
- PNPLA3 (patatin like domain 3, 1-acylglycerol-3-phosphate O-acyltransferase)
- DGKE (diacylglycerol kinase epsilon)
- TRPC3 (transient receptor potential cation channel subfamily C member 3)
- PNLIPRP3 (pancreatic lipase related protein 3)
- PLPP3 (phospholipid phosphatase 3)
- DGKQ (diacylglycerol kinase theta)
- ARHGEF28 (Rho guanine nucleotide exchange factor 28)
- CIT (citron rho-interacting serine/threonine kinase)
- DGKH (diacylglycerol kinase eta)
- MOGAT2 (monoacylglycerol O-acyltransferase 2)
- DGKD (diacylglycerol kinase delta)
- BRAF (B-Raf proto-oncogene, serine/threonine kinase)
- PLCG1 (phospholipase C gamma 1)
- LIPE (lipase E, hormone sensitive type)
- PNLIP (pancreatic lipase)
- PLCH1 (phospholipase C eta 1)
- PLCB1 (phospholipase C beta 1)
- LIPF (lipase F, gastric type)

Gene list: DG(22:6n3/0:0/22:6n3)
Link: http://www.hmdb.ca/metabolites/HMDB56386
